Organism: Mus musculus
Source: Gene Ontology annotations
Aspect: cellular component
Evidence codes: IBA biological aspect of ancestor; IEA electronic annotation; ISO sequence orthology; ISS sequence or structural similarity

Genes annotated directly (2):
- Ccar2 (cell cycle activator and apoptosis regulator 2): part of, ISS; IEA; ISO
- Zfp326 (zinc finger protein 326): part of, ISS; IBA; ISO

GO term: DBIRD complex
A protein complex that associates with mRNP particles and RNA polymerase II and is proposed to integrate transcript elongation with the regulation of alternative splicing. In humans it is composed of the proteins KIAA1967/DBC1 and ZNF326/ZIRD.
Identifier: GO:0044609
Parent terms: is a intracellular protein-containing complex
